C1orf116 (Homo sapiens): relations recorded in curated interaction databases

C1orf116 interacts with APP (BioGRID) [PMID 21244100]; CCR1 (BioGRID) [PMID 33961781]; CDH1 (BioGRID) [PMID 25468996]; HEXIM1 (BioGRID) [PMID 29845934]; HOMER1 (IntAct/BioGRID/HPRD) [PMID 10688190, 16189514, 19447967, 21516116, 25416956, 32296183]; HOMER3 (IntAct/BioGRID) [PMID 32296183]; HRAS (BioGRID) [PMID 30639242]; INS (BioGRID) [PMID 32457219]; KRT14 (IntAct/BioGRID) [PMID 30021884]; MOB1B (BioGRID) [PMID 35831314]; PRNP (BioGRID) [PMID 36543142]; RBBP7 (BioGRID) [PMID 37689310]; RPL14 (IntAct/BioGRID) [PMID 30021884]; RPS6KA5 (BioGRID) [PMID 35831314]; SMAD2 (IntAct/BioGRID) [PMID 18729074]; SMAD3 (IntAct/BioGRID) [PMID 18729074]; SSUH2 (BioGRID) [PMID 33961781]; ZRANB1 (BioGRID) [PMID 35944360].